Organism: Homo sapiens
Source: GenCC gene-disease validity submissions

Genes (1):
- STAT1 (signal transducer and activator of transcription 1): moderate (autosomal dominant, Ambry Genetics); definitive (autosomal dominant, ClinGen) PMID:11452125 PMID:16319195; strong (autosomal dominant, Labcorp Genetics (formerly Invitae)) PMID:22573496; supportive (autosomal dominant, Orphanet); 1 more

Disease: Mendelian susceptibility to mycobacterial diseases due to partial STAT1 deficiency
Identifier: MONDO:0013956
